Organism: Mus musculus
Source: ChIP-Atlas target genes
Method: ChIP-seq peaks within 1 kb of the transcription start site, averaged over public experiments; at most 1,000 genes are listed

Genes ranked by mean peak score (1000):
Snx12, Hspe1, Hspd1, Zfp523, Denr, Kmt2a, Mkx, Akap11, Qrich1, Rbm39, Cdk12, Psmd5, Zfp143, Ube2d3, Rraga, Styxl1, Mdh2, Marchf7, Mapk14, Pcnp, Lamp1, Wdr77, Atp5pb, Arf3, Scamp5,
Rps3a1, Zfp37, Uhrf2, Haspin, Sspn, Nipsnap2, Yod1, Mms22l, Micos10, Cltc, Ercc6l2, Psmb2, Ankfy1, Cep350, Stxbp4, Cox11, Ppp4r3b, Ttc14, Myef2, Tas1r1, Nol9, Eif4a3, Amotl1, Cast, Matr3,
Stk38l, Cul3, Smim10l1, Wdr27, 1600012H06Rik, Map3k7, Nudt1, Rps19, Asmt, Srsf10, Hspa4, Nap1l4, Fubp1, Dnajb4, Slc25a4, Ireb2, Rab33b, Lsm14a, Mob1a, Radil, Ubr3, Atf2, Zmiz1, Rps7, Nptn,
Fam76a, Puf60, Cct8, Mfsd8, Ggnbp2, Nsun3, Relch, Pign, Supt5, Zkscan17, Kdm3b, Abhd18, Vps36, Tmem209, Ssmem1, Tmem170b, Rpl7a, Med22, Ddhd2, Eif5, Herc1, Coq9, Ciapin1, Mgat1, Wdfy1,
Rhobtb3, Ssbp1, Tspyl1, Marchf6, Gins4, Luc7l2, Etv6, Tmco1, Gdi2, Gpx8, Crebzf, Rab27b, Slc39a9, Erh, Fyco1, Naa35, Sec23ip, Flywch1, Slc15a4, Slc25a11, Rnf167, Btbd10, Rapgef1, Oasl1, Atf7,
Sema3c, Zzz3, Mysm1, Rpl10a, Ddx20, Tlx2, Dnajc27, Mterf1a, Polr3f, Dzank1, Zfp398, Rpp38, Cpsf1, Brf1, Tyw5, Maip1, Ints1, Zbtb40, Eps15, Ncbp3, Ghr, Prdm15, Sec62, Rictor, Golm2,
Ncoa4, Sh3glb1, Ust, Smdt1, Nsfl1c, Setd7, Rnpc3, Rpl26, Pdgfra, Smad6, Nudt15, Azin1, Srp19, Bzw1, Stam2, Gpd2, Dbr1, Septin7, Abi1, Tsn, Ift46, Rps28, Ndufa7, Micu2, Atf6,
Gpbp1, Upf3a, Cul5, Tcte3, Dynlt2a2, Dynlt2a3, Mapkapk5, Icmt, Mtf2, Cenpu, Ca13, Sugp1, Mau2, Rbm26, Agl, Lyrm4, Fars2, Asrgl1, Pcbp4, Edrf1, Exosc8, Alg5, Prkab1, Exo5, Wdr36,
BC004004, Prdx1, Ermardl1, Mylk3, Ermard, Adnp, Ibtk, Chuk, Atp5mc2, Arhgap24, Tha1, Rap2b, Tcf25, Pbld2, Hnrnph3, Bod1l, Ptov1, Pex3, Adat2, Phkb, Itfg1, Pkn3, Copb2, Snrnp200, 1810024B03Rik,
Zfp661, Mrps5, Rpl12, Lrsam1, Dzip3, Cip2a, Gtf3c3, Trappc2, Ofd1, Smg7, Btbd8, Mbtps1, Mex3c, Septin9, Fra10ac1, Ccdc88a, Mrps33, Spdl1, Asxl1, Ptpn4, Stam, Adprs, Gipc1, Slc35b4, Mrpl39,
Wdr70, Gm13290, Gm13289, Gm13285, Supv3l1, Mmaa, Nfyc, Sh3bp5, Stx16, Vdac2, Xtbd1, Dock7, Lsm6, Plekhm3, Sec63, Erlin2, Dcaf10, B4galt7, Cdc73, Rtf2, Hspa9, Ube2j2, Mettl25, Ccdc59, Ermardl2,
Abhd4, Psph, Cct6a, Ndufc1, Mrtfb, Xpc, Pcbp2, Lsm3, Dars1, Arl8b, Pi4kb, Psmg2, Cep76, Fbxo9, Cilk1, Vti1b, Mterf1b, Dffb, Cep104, Zfp354c, Zcchc4, Tatdn3, Nsl1, Rps27a, Nol11,
Clhc1, Brd7, Spata31e2, Mrps7, Gga3, Atp1a1, Med23, Asph, Tm9sf1, Tbck, Nfat5, Aimp1, Csnk2a2, Ikzf5, Acadsb, Exosc10, Vdac3, Npm1, Smg5, Ahctf1, Dpy19l4, Mrpl44, Myl12b, Dctn2, Agk,
Aaas, Tmem18, Gorasp2, Mtg1, Amotl2, Mtss2, Smarca5, Gm13288, Galk2, Cops2, Ttc32, Qsox2, Ankle2, Vps8, Bptf, Kctd9, Cdca2, Kansl3, Got2, Zfp335, Pibf1, Dis3, Zfat, Banp, Psmd6,
Tcf7l1, Pgk1, Blvrb, Bcl6, Fam135a, Sez6, Nme1, Taf9, Rad17, Ak6, Mtbp, Mrpl13, Trim35, Ints13, Fgfr1op2, Vamp4, Ncapg2, Tob2, Opa1, Fgfr2, Hrh1, Cd2ap, Utp3, Stx18, Ssbp2,
Tbc1d7, Ulk2, Wdr6, Ndc1, Mob4, Klf1, Sfi1, Uhrf1, Zfp566, Smarcd2, Creld2, Alg12, Exoc2, Slc39a13, Gm13287, Ints4, Ncapg, Dnajc11, Yipf6, Rpia, Rad54l2, Rdh14, Lrp6, Alad, Lrrc59,
Dguok, Usp3, Dnajb12, Cyth1, Bloc1s6, Tars1, Ccdc8, Pxk, Gid8, Dido1, Pih1d2, Nrgn, Nkapd1, Alkbh3, Tet2, Cenpt, Glce, Ankrd46, Rps20, Ncbp2, Ncbp2as2, Kctd5, Ap1ar, Wdr25, Wars1,
Snrpd1, Sar1b, Otud7b, Fam133b, Mrpl1, Gins3, Tram1, Atg101, Polr2b, Noa1, Kat6a, Zranb2, Zfp959, Krr1, Dnaja2, Mrpl3, Ldb3, Gtf3c4, Ddx31, Top1mt, Cpz, Slc12a2, Dync1li2, Zbtb26, Rabgap1,
Sema6d, Gga1, Ctnnb1, Cpq, Wwox, Vps13d, Afg2a, Nudt6, Mpc2, Dcaf6, Crbn, Xpnpep3, St13, Mob1b, Kmt2d, Notch2, Zfp609, Sipa1l1, Commd2, Lhx8, C2cd5, Rpl21, Nprl3, Rc3h2, Atp5mj,
Med6, Ube2i, Ddx18, Snx18, Kpna2, Htra2, Hemk1, Cs, Cdc5l, Scoc, Lurap1, Heatr5a, Eef1a1, Drg2, Actr10, Nvl, Slc48a1, Rnf146, Ppip5k2, Hjurp, Gin1, A730008H23Rik, Ska3, Mrpl57, Tmem129,
Tacc3, Ncam1, Fut10, Dcp1a, Tmem68, Tgs1, Rhot1, Proser1, Nhlrc3, Ddx46, Suds3, Champ1, Sdhc, Mpz, Gfm1, Thap1, Rps19bp1, Psmg1, Trappc9, Zfp560, Hes6, S100a10, Micu3, Gm13275, Get4,
Tmem183a, Vps35, Taok1, Orc6, Tubgcp5, Rexo4, Rasgrp3, Rnf4, Tab1, Polq, Poldip3, B4galt1, Mrps2, Nup205, Ap4e1, Gosr2, Rcn1, Vars1, Gpatch8, D17H6S56E-5, Nuak1, Fmnl3, Parl, Mrpl20, Itgb3bp,
Efcab7, Uchl5, Ro60, Vps4b, Ube2f, Trip4, Diaph1, Dnttip2, Ap1g1, Cops4, Sart3, Iscu, Frg2f1, Foxj3, Cox7a2, Atxn2l, Hadhb, Hadha, Calm2, Armc8, Bltp3a, Nktr, Fam8a1, Cenpb, Lsm8,
Uspl1, 4921524J17Rik, Usp47, Snrnp27, Zcchc14, Tmem37, Suv39h1, Dmbx1, Ccdc57, AW549877, Vps18, Ythdf2, Zcwpw2, Kdm8, Azi2, Snapin, Ints10, Grb2, Gpr19, Them4, Ctnnbl1, Polr1has, Polr1h, Pafah2, Hlcs,
Mrpl30, Mitd1, Sap18b, Sap18, Rmnd5b, Zfp41, Rab12, Specc1, Mtmr10, Usp1, Ltbp4, Hibch, Snx1, Lama2, Zbed4, Tex2, 5730455P16Rik, Mapkbp1, Zbtb2, Podnl1, Nup93, Utp25, Snai2, Nmnat1, Lzic,
Chordc1, Tal1, Dennd6b, Mrps14, Ciao3, Nr2c1, Fzd2, Hdhd3, Vmn2r4, Med11, Agfg1, Rad1, Brix1, Crls1, Api5, Trmt1, Slc35a1, Nup54, Nacc1, Ctnna1, Smndc1, Slc9a1, Psmd3, 4833439L19Rik, Slc10a7,
Rbmxl1, Mettl9, Glt8d2, Echdc1, Rbm17, Spns1, Pten, Pcmtd1, Mrnip, Tmem222, Synm, Hells, Gan, Rbms1, Lrif1, Fam3c, Cited2, Zfp386, Secisbp2l, Kdm1a, Epha7, Ccng2, Btbd9, Hmgxb4, Trmu,
Rnf150, Psmf1, Tab2, Gm13272, Anapc10, Adrm1, Abce1, Rps12, Fam227b, Dtwd1, Epb41l2, Ifnz, Taco1, Rfc5, Eloc, Atpaf1, Ufl1, Psmb6, Gabpb1, Dnajc19, Clptm1, Zc3h6, Tmem134, Gtf2b, Bmi1,
Aip, Zc3h15, Malsu1, Atad2, Traf6, Ndufab1, Dhrs13, Vta1, Ndufs7, Ark2n, Zfp770, Urod, Sdad1, Hectd3, Cct5, Atpsckmt, Rsad1, Otud4, Rbl1, Nudt2, Kif24, Usp53, Rab11fip3, Gtf2a1, Ankrd13c,
Zfp607b, Rnf214, Pcsk7, Kbtbd8, Pabpc4, Fbxo7, Cpped1, Apbb2, Adgrl1, Tcf4, Ino80d, 9430015G10Rik, Wwp1, Mettl16, Itgb1bp1, Cpsf3, Prep, Gm13279, Gm13278, B230219D22Rik, Tnfaip3, Tigar, Srcap, Psmd12, Mrpl21,
Mfap3l, Ighmbp2, Camk2d, Ube2b, Rnf168, Neto2, Naa25, Dusp12, Ppp2r2a, Ino80, Gne, Aqr, Trp53rkb, Nck1, Mtx1, Dus1l, Zfp119a, Sptlc1, Nol7, H4c11, Cavin4, Brpf1, Gtf2h2, Dhx30, Kpna3,
Rpl37, Cfap20, Cdk17, Ccnt1, Sdccag8, Mtmr6, Lsm11, Cipc, Cep170, Cdkn1c, Caprin1, Acp2, U2surp, Prkab2, Fam171a1, Arid1a, Sh3pxd2b, Nup153, Fam110b, Nuf2, Hes1, Asf1a, Dhx8, Aurkaip1, Lonp2,
Irak2, Ndufaf4, Eif3g, Derl1, Zcrb1, Vps13b, Pphln1, Huwe1, Csnk1g1, Cpt2, Eif1ad, Ddx1, Banf1, Zfp710, Gnb2, Psmg3, Ppil4, Mak16, Spsb3, Nubp2, Snrpd3, Plag1, Nudt9, Man2b2, Lars2,
Gucd1, Prickle1, Pmpcb, Snrpg, Dtwd2, Cacybp, Ss18, Phip, Lrp12, Dab2, Ppp1r2, Josd1, Ehd1, Rbm48, Pex1, Grk5, Eif3e, Stxbp3, Golga3, Fh1, Cep120, Tmtc3, Ndufb7, Cep290, Txndc9,
Spidr, Eif5b, Txlnb, Terf2, Rfesd, Ppm1g, Tut7, Sf3a3, Nop14, Grk4, Fbxl7, Dnm2, Arl2bp, Zbtb39, Ppp2cb, Polr2e, Gorab, Exd1, Chp1, Atp9b, Ttc4, Mterf4, Dgat1, AW209491, Rbm45,
Tprkb, Snrpb2, Prkacb, Nat8f1, Tfap4, Grk6, Zfp91, Wdr73, Rwdd3, Rpl9, Lpxn, Lias, Cdk5rap1, Ate1, Zfp119b, Inpp5e, Ice1, Arl14ep, Xpot, Tcea1, Smarce1, Apba1, Adck5, Phax, Mff,
Kazald1, Emc7, Cct4, Aldh7a1, Zmym3, Tlk2, Mtres1, Fam149b, Ecd, Tyw3, Cryz, Ticam1, Skp1, Mre11a, Fam98b, Ddost, Cnot10, Ankrd49, Xrn1, Pradc1, Nfe2l2, Naa38, Myof, Etfa, Cyb5d1,
Cct7, Brf2, Rnf7, Epc1, Mnat1, Dclre1b, Ap4b1, Nup58, Mmadhc, Fbxo11, Commd1, Chd9, Bola3, Rmi1, Ptpn21, Hnrnpk, H3c2, Atad2b, Atr, 1700065D16Rik, Zfp53, Usp30, Snx27, Yae1d1, Ints14,
Cdiptos, Cdipt, Dux, Txnl4b, Dhx38, Ss18l2, Mrps18c, Helq, Zfp786, Hbp1, Cand1, Sgms1, Borcs5, Rbm34, Etv4, Nfix, Celf1, Zfp62, Nsun6, Med4, Csde1, Arl5b, Ugp2, Trmt5, Tmbim4,
Slc38a6, Rubcn, Hnrnph1, Fyttd1, Elmod2, Dnajc9, Acaa2, Zfp433, Tmed7, Gm32687, Eif1a, Dcaf15, C2cd2, Ascc3, Tmem164, Rgl2, Klhl20, Nras, Herpud1, Aasdh, Usp14, Spry1, Lacc1, Igfbp5, Ccdc122

Factor: Six4 (sine oculis-related homeobox 4)
